GO term: phosphoserine residue binding
Species: Xenopus tropicalis
Database: Gene Ontology annotations
Description: Binding to a phosphorylated serine residue within a protein.
Identifier: GO:0050815
Parent terms: is a protein phosphorylated amino acid binding
Child terms with annotated genes: RNA polymerase II C-terminal domain phosphoserine binding (3)
Aspect: molecular function
Evidence codes: IBA biological aspect of ancestor; ISS sequence or structural similarity

Genes annotated directly (2):
- ywhae (tyrosine 3-monooxygenase/tryptophan 5-monooxygenase activation protein epsilon): enables, IBA
- ywhaz (tyrosine 3-monooxygenase/tryptophan 5-monooxygenase activation protein zeta): enables, ISS

Further genes annotated to more specific terms (3):
leo1, rtf1, scaf4
